Curated Gene Ontology annotations of one organism
Evidence codes: EXP inferred from experiment

extracellular region (cellular component, GO:0005576)
- LPMO9B (Unusual AA9 family lytic polysaccharide monooxygenase B): located in, EXP PMID:31471321

Organism: Panus similis
